Signature: non-small cell lung cancer
Species: Homo sapiens
Database: PTMsigDB
Category: disease-associated sites curated by PhosphoSitePlus

Proteins with sites that go up (19):
- ACSS2 (acyl-CoA synthetase short chain family member 2): S659 up; PMID 31750240
- APEX1 (apurinic/apyrimidinic endodeoxyribonuclease 1): K6-ac up
- ATF4 (activating transcription factor 4): S245 up; PMID 23975372
- BECN1 (beclin 1): Y352 up; Y229 up; Y233 up; PMID 24034250
- CRK (CRK proto-oncogene, adaptor protein): S41 up; PMID 25956913
- DLG1 (discs large MAGUK scaffold protein 1): T657 up; PMID 22027822
- ECT2 (epithelial cell transforming 2): T359 up; PMID 21189248
- EGFR (epidermal growth factor receptor): Y1016 up; Y1092 up; Y1197 up; Y869 up; PMID 19002495, 17653080, 28724430
- FH (fumarate hydratase): S46 up; PMID 30683654
- GLS (glutaminase): S314 up; PMID 29515166
- INSIG1 (insulin induced gene 1): S207 up; PMID 33842305
- INSIG2 (insulin induced gene 2): S151 up; PMID 33842305
- MFN2 (mitofusin 2): S442 up; PMID 34275172
- NUCLEOLIN (nucleolin multifunctional protein): T76 up
- PAK1 (p21 (RAC1) activated kinase 1): S144 up; S204 up; T212 up; T423 up; PMID 31660987, 25956913
- PARD6A (par-6 family cell polarity regulator alpha): S345 up; PMID 23249950
- PCK1 (phosphoenolpyruvate carboxykinase 1): S90 up; PMID 33842305
- SCD (stearoyl-CoA desaturase): Y55 up; PMID 28724430
- TPI1 (triosephosphate isomerase 1): S58 up; PMID 34936872

Proteins with sites that go both ways (1):
- P62805: K20-m3 down; K5-ac up; K8-ac up; K16-ac down; K12-ac down
